Organism: Homo sapiens
Source: miEAA, TAM Function precursor

microRNAs (22):
hsa-let-7a-3 hsa-mir-302a hsa-mir-99b hsa-mir-302c hsa-mir-199a-1 hsa-mir-302e hsa-mir-15a hsa-mir-302b hsa-mir-15b hsa-let-7a-2 hsa-mir-133a-1 hsa-mir-1-1 hsa-mir-199a-2 hsa-mir-100 hsa-mir-133a-2 hsa-let-7a-1 hsa-mir-1-2 hsa-mir-367 hsa-mir-302d hsa-mir-302f hsa-let-7c hsa-mir-99a

microRNA set: Cardiac Regeneration
